Transcription factor: SCMH1 (Scm polycomb group protein homolog 1)
Species: Homo sapiens
Database: ChEA3 tissue library, prostate
Content: genes co-expressed with the factor in samples of this tissue

Co-expressed genes (300):
ZNF362, TMCO4, SLC35E2B, ZSWIM5, KIAA0319L, MTFR1L, TRIM62, GLIS1, MUTYH, MORN1, AMIGO1, CLCN6, TESK2, FAAH, PER3, POMGNT1, SLC35E2A, LRRC41, DCDC2B, TTC39A, BSDC1, SLFNL1, TMEM222, NFYC, MACO1,
GSTM5, PLA2G5, OVGP1, SGIP1, MAN1C1, ZBTB48, LDLRAP1, DMAP1, TSSK3, SCNN1D, DRC3, FAM229A, ST3GAL3, EPHA10, COL24A1, PRDM16, MTMR9LP, AZIN2, HEYL, FBXO42, VWA1, AKR7L, UBE4B, ZBTB40, TNFRSF14,
RSPO1, CCDC24, H6PD, CHD5, RAP1GAP, SLC45A1, SLC5A9, ANKRD13C-DT, IQCC, TIE1, KCNQ4, RP11-486B10.4, RERE, DNAJC16, ZMYND12, OSCP1, PTBP2, DNASE2B, PUM1, DPEP2, FBXO44, FGGY, GRIK3, CCDC28B, BMP8A,
SLC44A3, CSMD2, ZFP69, TMEM234, MMEL1, FAM167B, LURAP1, ZMYM6, CASZ1, ZSCAN20, SYPL2, RP4-740C4.5, OMA1, MAST2, ARHGEF10L, SPAG17, CROCC, CCDC163, SKI, KCND3, RPS15AP10, SYT6, SSBP3, MOB3C, DMBX1,
GJA4, RP11-687F6.4, SYTL1, KIF17, CFAP276, RP11-345P4.6, MKNK1, GABRD, CCDC17, MXRA8, TEX38, TMEM229B, WNT4, RP11-767N6.2, CASP9, PLPPR4, RP5-1052I5.2, YIPF1, S100PBP, FNDC5, RP11-490K7.4, ASAP3, FOXJ3, MDS2, AKR7A3,
SPATA1, MASP2, CFAP57, BEND5, ZNF691, HNRNPA1P68, TRIM45, RP4-635E18.9, FHL3, PEX14, FAAHP1, CLCNKA, TFAP2E, CC2D1B, IL23R, ZMYM4, KAZN, AGO1, NKAIN1, ARID1A, CPLANE2, CALML6, TRIT1, PRKCZ, ATXN7L2,
RNF220, ANGPTL7, FAM110D, DIO1, RP11-680G24.4, NPPA, TMIGD3, DIRAS3, CNKSR1, PPIEL, ELAVL4, WDTC1, TNNI3K, RP11-231P20.2, ARMH1, EXTL1, BMP8B, FPGT-TNNI3K, ARSG, PERM1, CACHD1, SLC30A2, NPHP4, PAFAH2, GS1-124K5.2,
INTS11, FOXO6, EFCAB7, SHISAL2A, CELA2A, SMIM1, PRSS40A, CROCCP2, RHBG, RAB42, TGFBR3, MCOLN2, DHDDS, RP11-58A11.2, PHACTR4, TEKT2, CIROZ, ERMAP, MPL, GIPC2, FTH1P1, HCRTR1, RP11-201O14.2, DISP3, MMP23B,
HYI, OLFML3, IARS2P1, TLCD4-RWDD3, ANKRD65, UBE2FP3, IL12RB2, ZNF436, BEST4, AC008914.1, ZFP69B, HES5, SELENON, TAL1, EFCAB14, UBL4B, DYNLT4, AMY2B, APOF, CD164L2, ZBTB17, KCNA3, CYP4Z1, LRRC7, CLCC1,
C1orf159, PPM1J, TAFA3, MAP3K6, BCL2L15, SLC25A34, FCN3, CIMAP3, BCL9, CROCCP3, DNALI1, GFI1, GPX7, SLC25A6P3, TAS1R1, MEAF6, TMEM39B, OXCT2, RPL21P135, CALR4P, ANO7L1, ADORA3, RP11-570L14.1, CZIB, RP11-201O14.1,
SRSF11, RP5-1115A15.2, RP1-283E3.4, C1QTNF12, MOV10, THRAP3, RP1-224A6.8, RPH3A, SLC1A7, GPBP1L1, ST6GALNAC3, TMEM240, RWDD3, ABCA4, NSUN4, RP4-633I8.3, RP5-864K19.6, AJAP1, TBX15, S1PR1, CORT, HSPE1P27, FAM43B, CAPZB, RHCE,
AC090154.1, TNFRSF4, RP5-1056L3.3, DNAI4, RP4-631H13.6, SNIP1, SZT2, CYTH4, BIN2, ZNF684, RP1-134O19.3, ELOCP19, PLEKHN1, EVA1B, TP73, C1QC, GJA9, AGMAT, NANOGP1, CELA2B, CD101, TMEM125, HSPG2, DFFB, LCK
